proteasome core complex assembly
Gallus gallus, Gene Ontology annotations

The aggregation, arrangement and bonding together of a mature, active 20S proteasome core particle complex that does not contain any regulatory particles.

Identifier: GO:0080129
Synonyms: 20S proteasome assembly
Parent terms: is a proteasome assembly
Aspect: biological process
Evidence codes: IEA electronic annotation

Genes annotated directly (1):
- PSMG2 (proteasome assembly chaperone 2): involved in, IEA
